astrocytomas
Homo sapiens, Harmonizome dataset GeneRIF Biological Term Annotations

A glial tumor of the brain or spinal cord showing astrocytic differentiation. It includes the following clinicopathological entities: pilocytic astrocytoma, diffuse astrocytoma, anaplastic astrocytoma, pleomorphic xanthoastrocytoma, subependymal giant cell astrocytoma, and glioblastoma.. Neoplasms of the brain and spinal cord derived from glial cells which vary from histologically benign forms to highly anaplastic and malignant tumors. Fibrillary astrocytomas are the most common type and may be classified in order of increasing malignancy (grades I through IV). In the first two decades of life, astrocytomas tend to originate in the cerebellar hemispheres; in adults, they most frequently arise in the cerebrum and frequently undergo malignant transformation (MeSH).|Neoplasms of the brain and spinal cord derived from glial cells which vary from histologically benign forms to highly anaplastic and malignant tumors. Fibrillary astrocytomas are the most common type and may be classified in order of increasing malignancy (grades I through IV). In the first two decades of life, astrocytomas tend to originate in the cerebellar hemispheres; in adults, they most frequently arise in the cerebrum and frequently undergo malignant transformation. (From Devita et al., Cancer: Principles and Practice of Oncology, 5th ed, pp2013-7; Holland et al., Cancer Medicine, 3d ed, p1082) (Experimental Factor Ontology, EFO_0000272)

Set type: biological term
Association: gene-biological term associations from literature-supported statements describing functions of genes
Measurement: association by literature curation

Genes (138):
ACTN1, ACTN4, ADAR, ADARB1, AKAP12, ANGPT1, AQP1, AQP4, AQP8, ATAD3B, ATP6V0A4, ATRX, AURKA, BCL2L1, BDNF, BLCAP, BRAF, BRINP1, BSG, CA12, CAV1, CCN3, CDKN1B, CDKN2A, CEBPB,
CFL1, CHI3L1, CNR1, CNR2, COL6A1, CREB1, CTNNB1, CXCR2, DDIT3, DMBT1, DUT, E2F2, EGFR, EGR1, EPAS1, EPHA2, ERBB2, ERCC1, FASTK, FGFR4, FLT1, FOSL1, FOXO1, FRAT1, GFAP,
GLUL, GSTP1, H3-3A, HDAC5, HIF1A, HIPK2, HOXC9, HRAS, ICAM1, IDH1, IDH2, IGFBP2, IGFBP3, IL13RA2, IL6, ITGB8, KCNA5, KDR, KIAA1549, KRAS, LAMP1, LHX9, MAP2, MBP, MELK,
MET, MGMT, MIB1, MIR106A, MIR124-3, MIR128-1, MIR221, MIR93, MKI67, MLH1, MSH2, MSN, MTOR, MYC, NDRG2, NES, NEWENTRY, NF1, NGFR, NPAS3, NPM1, NRAS, NTRK1, NTRK2, NTRK3,
NUMB, OLIG1, OLIG2, PARK7, PDGFRA, PEBP1, PECAM1, PGK1, PIK3CA, PML, POLG, PPM1D, PRND, PTEN, PTGS2, PTN, RASL10A, RHOA, RPSA, RRAS, SIRPA, SPARC, SPHK1, SPP1, STS,
TERT, TFAM, TGFB1, TNC, TNKS, TNR, TP53, TRPV1, TSC1, TSC2, TUBG1, WNT1, XRCC3
